Set: PMC4471824-mmc4.xlsx-Up-Downregulated Genes-Unnamed 2
Species: Homo sapiens
Database: Enrichr library Rummagene signatures
Study: PMC4471824
Set type: gene sets mined from supplementary tables of open-access papers
Resource: https://rummagene.com/

Labelled up (43):
AGR2 AGR3 ALDOB ALOX15B ASCL1 ATP10D CAMK2B CARNS1 CHRDL1 COL8A1 CYP4B1 DPYS EMP3 FOXF2 GLS GREM1 IRX3 LEAP2 LGALS4 LRRC49 MAP3K20 MT1X MT2A MYL11 NEFL
OGN PAX5 POU3F3 PRG2 PRKAR2B PTGDS SAMSN1 SCG5 SI SIX1 SLC17A3 SLC17A7 SLPI THSD7A TMEM163 TNMD TRAF5 VTCN1
